PC(22:4(7Z,10Z,13Z,16Z)/22:6(4Z,7Z,10Z,13Z,16Z,19Z))
Homo sapiens, Harmonizome dataset HMDB Metabolites of Enzymes

Link: http://www.hmdb.ca/metabolites/HMDB08649
Set type: metabolite
Association: protein-metabolite associations by manual literature curation
Measurement: association by literature curation

Genes (77):
ABCB4 APOA5 ARFGAP1 ATP10A ATP10B ATP10D ATP11A ATP11B ATP11C ATP8A1 ATP8A2 ATP8B1 ATP8B2 ATP8B3 ATP8B4 ATP9A BDH1 CEPT1 CHKA CHPT1 CLC LCAT LPCAT1 LPCAT2 LPCAT3
LRAT LYPLA1 LYPLA2 MOGAT2 PCTP PCYT1A PCYT1B PEBP1 PEBP4 PEMT PITPNA PITPNB PITPNM1 PITPNM2 PITPNM3 PLA2G10 PLA2G12A PLA2G12B PLA2G15 PLA2G1B PLA2G2A PLA2G2C PLA2G2D PLA2G2E PLA2G2F
PLA2G3 PLA2G4A PLA2G4B PLA2G4C PLA2G4D PLA2G4E PLA2G4F PLA2G5 PLA2G6 PLB1 PLCD3 PLD1 PLD2 PLD3 PLD4 PLD6 PLSCR1 PLSCR2 PLSCR3 PLSCR4 PLSCR5 PLTP PNPLA6 PTDSS1 SCGB1A1
SGMS1 SGMS2
